Organism: Rattus norvegicus
Source: Rat Genome Database, Mammalian Phenotype annotations

Genes whose perturbation gives this phenotype (1):
- Dpp4 (dipeptidylpeptidase 4): PMID:14568317

Further genes annotated to more specific terms (20):
- Aldh1a1 (aldehyde dehydrogenase 1 family, member A1)
- Bdnf (brain-derived neurotrophic factor)
- Insr (insulin receptor)
- Mc4r (melanocortin 4 receptor)
- Gabra6 (gamma-aminobutyric acid type A receptor subunit alpha6)
- Sod3 (superoxide dismutase 3)
- Ctns (cystinosin, lysosomal cystine transporter)
- Drd2 (dopamine receptor D2)
- Crhr2 (corticotropin releasing hormone receptor 2)
- Chrna5 (cholinergic receptor nicotinic alpha 5 subunit)
- Npy2r (neuropeptide Y receptor Y2)
- Oprl1 (opioid related nociceptin receptor 1)
- Ghsr (growth hormone secretagogue receptor)
- Npy (neuropeptide Y)
- Faah (fatty acid amide hydrolase)
- Arrb2 (arrestin, beta 2)
- Crhr1 (corticotropin releasing hormone receptor 1)
- Aldh2 (aldehyde dehydrogenase 2 family member)
- Lepr (leptin receptor)
- Pnoc (prepronociceptin)

Phenotype: abnormal drinking behavior
an altered pattern of fluid consumption or altered preference for particular fluids
Identifier: MP:0001422
Synonyms: abnormal drinking behaviour
Parent terms: is a abnormal consumption behavior
Child terms with annotated genes: abnormal liquid preference (9); abnormal alcohol consumption (15); abnormal fluid intake (13)
